# TG(22:2(13Z,16Z)/22:4(7Z,10Z,13Z,16Z)/18:3(9Z,12Z,15Z))

Organism: Homo sapiens
Source: Harmonizome dataset HMDB Metabolites of Enzymes
Set type: metabolite
Association: protein-metabolite associations by manual literature curation
Measurement: association by literature curation

Genes (34):
MGLL, LIPE, PNLIP, PLB1, APOA4, CPT2, PNPLA3, LIPA, LIPG, PNLIPRP1, MOGAT2, P4HB, APOC3, MOGAT1, CETP, MTTP, PNLIPRP2, CEL, CD36, MOGAT3, CPT1B, APOA5, CPT1A, APOB, DGAT1,
APOA1, CES1, LIPC, SLC27A1, DGAT2, APOE, LPL, PNPLA4, LIPF

Link: http://www.hmdb.ca/metabolites/HMDB54554
